ADH5 (Homo sapiens): relations recorded in curated interaction databases

ADH5 interacts with AGR2 (BioGRID) [PMID 30575818]; AKR1C2 (BioGRID) [PMID 35831314]; ALDH4A1 (BioGRID) [PMID 26344197, 35831314]; ANXA1 (BioGRID) [PMID 35831314]; APP (BioGRID) [PMID 21832049]; ARNT (IntAct/BioGRID) [PMID 21988832]; BAG1 (BioGRID) [PMID 34428256]; BAP1 (BioGRID) [PMID 35446349]; CAPZB (BioGRID) [PMID 35271311]; CHD3 (IntAct/BioGRID/HPRD) [PMID 16169070]; CLU (IntAct) [PMID 31413325]; CMBL (BioGRID) [PMID 35831314]; CSNK2B (BioGRID) [PMID 21988832]; ESD (BioGRID) [PMID 26344197]; ESRRA (IntAct/BioGRID) [PMID 21988832]; GOT2 (BioGRID) [PMID 35831314]; GPI (BioGRID) [PMID 35831314]; HDAC1 (IntAct/BioGRID) [PMID 23752268]; HDAC4 (BioGRID) [PMID 27684187]; KEAP1 (IntAct) [PMID 34591642]; MAPT (IntAct) [PMID 35063084]; MT1X (BioGRID) [PMID 35831314]; NDUFS6 (BioGRID) [PMID 35831314]; NQO1 (BioGRID) [PMID 35831314]; NUDT19 (BioGRID) [PMID 35831314].
ADH5 interacts with PGM1 (BioGRID) [PMID 35831314]; PHGDH (BioGRID) [PMID 26344197]; POTEF (BioGRID) [PMID 33961781]; PPIL1 (BioGRID) [PMID 35831314]; PRDX1 (IntAct/BioGRID) [PMID 21988832]; PRKN (BioGRID) [PMID 35256949]; PTGR1 (BioGRID) [PMID 26344197]; PTPN4 (IntAct/BioGRID) [PMID 27880917]; SLC66A2 (IntAct/BioGRID) [PMID 21988832]; SNTA1 (BioGRID) [PMID 15123239]; SOD2 (BioGRID) [PMID 35831314]; SPR (BioGRID) [PMID 35831314]; STIP1 (BioGRID) [PMID 26637637]; TKT (BioGRID) [PMID 35831314]; TP53 (BioGRID) [PMID 20308539]; TP63 (BioGRID) [PMID 20308539]; TP73 (BioGRID) [PMID 20308539]; TPI1 (BioGRID) [PMID 35831314]; TRIM67 (BioGRID) [PMID 36215168]; USP40 (BioGRID) [PMID 35605301]; VCP (BioGRID) [PMID 35562734]; VTN (IntAct/BioGRID) [PMID 21988832]; ZRANB1 (BioGRID) [PMID 35944360].